PD218462
Homo sapiens, Probes & Drugs

Targets (16):
- GABRG2 (gamma-aminobutyric acid type A receptor subunit gamma2): biochemical pActivity 5.44
- GABRA6 (gamma-aminobutyric acid type A receptor subunit alpha6): biochemical pActivity 5.44
- GABRP (gamma-aminobutyric acid type A receptor subunit pi): biochemical pActivity 5.44
- GABRG1 (gamma-aminobutyric acid type A receptor subunit gamma1): biochemical pActivity 5.44
- GABRA4 (gamma-aminobutyric acid type A receptor subunit alpha4): biochemical pActivity 5.44
- GABRG3 (gamma-aminobutyric acid type A receptor subunit gamma3): biochemical pActivity 5.44
- GABRA1 (gamma-aminobutyric acid type A receptor subunit alpha1): biochemical pActivity 5.44
- GABRB2 (gamma-aminobutyric acid type A receptor subunit beta2): biochemical pActivity 5.44
- GABRB3 (gamma-aminobutyric acid type A receptor subunit beta3): biochemical pActivity 5.44
- GABRE (gamma-aminobutyric acid type A receptor subunit epsilon): biochemical pActivity 5.44
- GABRA5 (gamma-aminobutyric acid type A receptor subunit alpha5): biochemical pActivity 5.44
- GABRA2 (gamma-aminobutyric acid type A receptor subunit alpha2): biochemical pActivity 5.44
- GABRB1 (gamma-aminobutyric acid type A receptor subunit beta1): biochemical pActivity 5.44
- GABRQ (gamma-aminobutyric acid type A receptor subunit theta): biochemical pActivity 5.44
- GABRD (gamma-aminobutyric acid type A receptor subunit delta): biochemical pActivity 5.44
- GABRA3 (gamma-aminobutyric acid type A receptor subunit alpha3): biochemical pActivity 5.44
